congenital hemolytic anemia
Xenopus laevis, Alliance of Genome Resources disease annotations

Hemolytic anemia due to various intrinsic defects of the erythrocyte.

Identifier: DOID:589
Synonyms: ANEMIA, NEONATAL HEMOLYTIC, FATAL AND NEAR-FATAL; congenital hemolytic anaemia; congenital hemolytic anemias; FAMILIAL HEMOLYTIC ANEMIA; hereditary hemolytic anaemia; Hereditary Hemolytic Anemia
Parent terms: is a physical disorder; is a hemolytic anemia
Child terms with annotated genes: overhydrated hereditary stomatocytosis (3); dehydrated hereditary stomatocytosis (6); X-linked congenital hemolytic anemia (2); hereditary spherocytosis (7); congenital dyserythropoietic anemia (9); hereditary elliptocytosis (7); hemoglobinopathy (89); congenital nonspherocytic hemolytic anemia (23); glucosephosphate dehydrogenase deficiency (8)
Evidence codes: IEA electronic annotation

Associated genes (5):
- gpi.L (glucose-6-phosphate isomerase L homeolog): implicated via orthology, IEA based on GPI (Hsa)
- gpi.S (glucose-6-phosphate isomerase S homeolog): implicated via orthology, IEA based on GPI (Hsa)
- gsr.L (glutathione reductase L homeolog): marker via orthology, IEA based on GSR (Hsa)
- slc4a1.L (solute carrier family 4 member 1 (Diego blood group) L homeolog): implicated via orthology, IEA based on SLC4A1 (Hsa)
- slc4a1.S (solute carrier family 4 member 1 (Diego blood group)S homeolog): implicated via orthology, IEA based on SLC4A1 (Hsa)

Further genes annotated to more specific terms (129):
rhagl.L, epb41.L, alad.S, g6pd.L, piezo2.S, kif23.S, tpi1.S, hamp.L, hbe1.L, racgap1.S, mthfr.S, epb41.S, nppb.L, lbr.L, gh1.S, lbr.S, piezo2.L, alb.S, ifng.S, tgfb1.L, cfb.L, cyb5a.S, gpx1.S, kif23.L, atp11c.S,
pecam1.L, kcnn4.L, rhag.L, alb.L, g6pd.S, racgap1.L, f3.S, pklr.L, ins.S, hbs1l.L, il6.L, alad.L, tpi1.L, il10.L, ephb4.L, gch1.S, ephb4.S, apoe.S, racgap1.2.L, cyb5r3.L, atrx.S, cd40lg.S, hbg1.L, vegfa.L, epb42.S,
gch1.L, il1b.L, cttn.S, ifng.L, col1a1.S, hba1.S, mbl2.L, gstm1.S, lpin2.L, ins.L, lpin2.S, gata1.S, gstt1.L, ak1.S, f2.L, hbg2.L, gss.L, bcl11a.L, c3.L, col1a1.L, nos3.L, cyb5r3.S, gh1.L, f3.L, ank1.S,
gata1.L, il6.S, gpx1.L, hbg2.S, tgfb1.S, sec23b.L, apoe.L, sptb.L, atp11c.L, cyb5a.L, hk1.S, gclc.L, hamp.S, bcl11a.S, sftpa1.L, apob.L, apob.S, vegfa.S, hba2.L, mthfr.L, il1b.S, pklr.S, nppb.S, hk1.L, ammecr1.S,
hba2.S, tert.L, hmox1.S, kcnn4.S, piezo1.L, cttn.L, cd36.S, cd36.L, pecam1.S, hmbs.L, cd40lg.L, piezo1.S, ak1.L, atrx.L, epb42.L, ammecr1.L, gclc.S, c3.S, ank1.L, f2.S, nt5c3a.L, tnf.L, tnf.S, il10.S, cfb.S,
hba1.L, rhag.S, hmox1.L, cdan1.L
